ATP-dependent NAD(P)H-hydrate dehydratase activity
Caenorhabditis elegans, Gene Ontology annotations

Catalysis of the reaction: (6S)-6beta-hydroxy-1,4,5,6-tetrahydronicotinamide adenine dinucleotide + ATP = ADP + H+ + NAD(P)H + phosphate.

Identifier: GO:0047453
Synonyms: ATP-dependent H(4)NAD(P)OH dehydratase activity; ATP-dependent H4NAD(P)OH dehydratase activity
Parent terms: is a hydro-lyase activity
Aspect: molecular function
Evidence codes: IBA biological aspect of ancestor; IEA electronic annotation

Genes annotated directly (1):
- R107.2 (ATP-dependent (S)-NAD(P)H-hydrate dehydratase): enables, IEA; IBA
